Rbm41
Mus musculus, miEAA, miRTarBase mature

microRNAs (18):
mmu-miR-1195 mmu-miR-1198-5p mmu-miR-1b-5p mmu-miR-297b-3p mmu-miR-3089-5p mmu-miR-323-5p mmu-miR-350-3p mmu-miR-466a-3p mmu-miR-466b-3p mmu-miR-466c-3p mmu-miR-466d-3p mmu-miR-466e-3p mmu-miR-466l-3p mmu-miR-466n-3p mmu-miR-466p-3p mmu-miR-467g mmu-miR-5113 mmu-miR-713
